Organism: Homo sapiens
Source: Probes & Drugs

Targets (22):
- ALDH1A1 (aldehyde dehydrogenase 1 family member A1): biochemical pActivity 4.47
- ALOX15 (arachidonate 15-lipoxygenase): biochemical pActivity 6.4
- AMPC: biochemical pActivity 4.0
- FBXO3 (F-box protein 3): biochemical pActivity 5.35
- FFP: biochemical pActivity 4.3
- GAA (alpha glucosidase): biochemical pActivity 4.95
- HIF1A (hypoxia inducible factor 1 subunit alpha): biochemical pActivity 5.1
- HPGD (15-hydroxyprostaglandin dehydrogenase): biochemical pActivity 4.9
- HSD17B10 (hydroxysteroid 17-beta dehydrogenase 10): biochemical pActivity 5.65
- IMPA1 (inositol monophosphatase 1): biochemical pActivity 4.7
- KDM4E (lysine demethylase 4E): biochemical pActivity 4.7
- KMT2A (lysine methyltransferase 2A): biochemical pActivity 4.97
- MAPT (microtubule associated protein tau): biochemical pActivity 4.95
- MEN1 (menin 1): biochemical pActivity 4.97
- POLB (DNA polymerase beta): biochemical pActivity 5.55
- RECQL (RecQ like helicase): biochemical pActivity 4.95
- RPSD: inhibitor
- RPSI: inhibitor
- TDP1 (tyrosyl-DNA phosphodiesterase 1): biochemical pActivity 6.35
- TGR: biochemical pActivity 5.05
- THRB (thyroid hormone receptor beta): biochemical pActivity 4.45
- USP2 (ubiquitin specific peptidase 2): biochemical pActivity 4.55

Compound: OXYTETRACYCLINE
